Compound: PD242795
Species: Homo sapiens
Database: Probes & Drugs

Targets (5):
- ADORA2A (adenosine A2a receptor): cellular pActivity 7.31
- ALDH1A1 (aldehyde dehydrogenase 1 family member A1): biochemical pActivity 4.7
- KDM4E (lysine demethylase 4E): biochemical pActivity 4.45
- MAOB (monoamine oxidase B): cellular pActivity 6.3
- MAPT (microtubule associated protein tau): biochemical pActivity 4.9
